Organism: Mus musculus
Source: Gene Ontology annotations
Aspect: biological process
Evidence codes: IDA direct assay; IEA electronic annotation; IMP mutant phenotype; ISO sequence orthology; ISS sequence or structural similarity

Genes annotated directly (9):
- Thbs1 (thrombospondin 1): involved in, ISO
- Prl7d1 (prolactin family 7, subfamily d, member 1): acts upstream of or within, IDA (negatively regulates blood vessel endothelial cell migration) PMID:7527157
- Pparg (peroxisome proliferator activated receptor gamma): involved in, ISO
- Dll4 (delta like canonical Notch ligand 4): acts upstream of or within, IDA PMID:18559979
- Gadd45a (growth arrest and DNA-damage-inducible 45 alpha): involved in, IMP PMID:23329839; IEA; ISO
- Tgfb1 (transforming growth factor, beta 1): involved in, ISS; IEA; ISO
- Mef2c (myocyte enhancer factor 2C): involved in, ISO
- Atp2b4 (ATPase, Ca++ transporting, plasma membrane 4): involved in, IMP (occurs in lung endothelial cell) PMID:25147342; IEA; ISO
- Hrg (histidine-rich glycoprotein): involved in, IMP PMID:22348394

Genes annotated directly: involved in, IEA; ISO (12):
Acvrl1, Angpt2, Angpt4, Apoe, Csnk2b, Fgf2, Hmgb1, Jup, Mecp2, Rgcc, Tnf, Vash1

Further genes annotated to more specific terms (14):
Mmrn2, Rhoa, Hdac5, Klf4, Pdcd10, Notch1, Map2k5, Card10, Stard13, Tbxa2r, Pik3r2, Spred1, Meox2, Itgb1bp1

GO term: negative regulation of blood vessel endothelial cell migration
Any process that stops, prevents, or reduces the frequency, rate or extent of the migration of the endothelial cells of blood vessels.
Identifier: GO:0043537
Synonyms: down regulation of blood vessel endothelial cell migration; down-regulation of blood vessel endothelial cell migration; downregulation of blood vessel endothelial cell migration
Parent terms: is a negative regulation of endothelial cell migration; is a regulation of blood vessel endothelial cell migration
Regulates: negatively regulates blood vessel endothelial cell migration
Child terms with annotated genes: negative regulation of cell migration involved in sprouting angiogenesis (16)
